Organism: Canis lupus familiaris
Source: Gene Ontology annotations
Aspect: cellular component
Evidence codes: IBA biological aspect of ancestor; IEA electronic annotation

Genes annotated directly (7):
- CIAO1: part of, IEA; IBA
- CIAO2A: part of, IEA
- CIAO2B: part of, IBA; IEA
- CIAO3: part of, IBA; IEA
- CIAPIN1 (cytokine induced apoptosis inhibitor 1): part of, IEA
- MMS19: part of, IBA; IEA
- NDOR1 (NADPH dependent diflavin oxidoreductase 1): part of, IEA

GO term: cytosolic [4Fe-4S] assembly targeting complex
A protein complex capable of condensing two 2Fe-2S clusters into one 4Fe-4S center in the cytoplasm and nucleus. In humans it consists of MMS19, CIAO1, CIAO2A/CIAO2B, CIAO3. MMS19, CIAO1 and CIAO2A/CIAO2B form a tight 'core' complex, whereas CIAO3 is an 'external' component of this complex.
Identifier: GO:0097361
Synonyms: CIA targeting complex
Parent terms: is a intracellular protein-containing complex; is a iron-sulfur cluster assembly complex
